# positive regulation of melanin biosynthetic process

Organism: Homo sapiens
Source: Gene Ontology annotations
Aspect: biological process
Evidence codes: IC inferred by curator; IDA direct assay; IEA electronic annotation; IMP mutant phenotype

Any process that activates or increases the rate or extent of the chemical reactions and pathways resulting in the formation of melanin.

Genes annotated directly (12):
- APPL1 (adaptor protein, phosphotyrosine interacting with PH domain and leucine zipper 1): involved in, IMP PMID:21291857
- ASIP (agouti signaling protein): involved in, IEA
- ATP7A (ATPase copper transporting alpha): involved in, IMP PMID:11092760
- CDH3 (cadherin 3): involved in, IMP (happens during anagen; occurs in hair follicle) PMID:23334344
- GIPC1 (GIPC PDZ domain containing family member 1): involved in, IMP PMID:21291857
- MC1R (melanocortin 1 receptor): involved in, IMP PMID:19338054
- OPN3 (opsin 3): involved in, IMP PMID:28842328
- PMEL (premelanosome protein): involved in, IEA
- POMC (proopiomelanocortin): involved in, IDA PMID:10403794; IC PMID:8463333; IDA PMID:9620771; IMP PMID:9620771
- RAB38 (RAB38, member RAS oncogene family): involved in, IEA
- TYRP1 (tyrosinase related protein 1): involved in, IMP PMID:21996312; IEA
- ZEB2 (zinc finger E-box binding homeobox 2): involved in, IC PMID:24769727; IEA

Identifier: GO:0048023
Synonyms: positive regulation of melanin anabolism; positive regulation of melanin biosynthesis; positive regulation of melanin formation; positive regulation of melanin synthesis; up regulation of melanin biosynthetic process; up-regulation of melanin biosynthetic process
Parent terms: is a regulation of melanin biosynthetic process; is a positive regulation of secondary metabolite biosynthetic process
Regulates: positively regulates melanin biosynthetic process
